Organism: Xenopus laevis
Source: Gene Ontology annotations
Aspect: biological process
Evidence codes: IEA electronic annotation; ISS sequence or structural similarity

Genes annotated directly (2):
- mppe1.L (metallophosphoesterase 1 L homeolog): acts upstream of or within, IEA; ISS
- yif1b.L (Yip1 interacting factor homolog B, membrane trafficking protein L homeolog): acts upstream of or within, IEA; ISS

Genes annotated directly: acts upstream of or within, IEA (51):
- bcap29.L (B cell receptor-associated protein 29 L homeolog)
- bcap29.S (B cell receptor-associated protein 29 S homeolog)
- bcap31.L (B cell receptor associated protein 31 L homeolog)
- copa.L (COPI coat complex subunit alpha L homeolog)
- copa.S (COPI coat complex subunit alpha S homeolog)
- ergic1.L (endoplasmic reticulum-golgi intermediate compartment 1 L homeolog)
- ergic1.S (endoplasmic reticulum-golgi intermediate compartment 1 S homeolog)
- ergic2.S (ERGIC and golgi 2 S homeolog)
- ergic3.L (ERGIC and golgi 3 L homeolog)
- ergic3.S (ERGIC and golgi 3 S homeolog)
- golt1b.S (golgi transport 1B S homeolog)
- gosr1.L (golgi SNAP receptor complex member 1 L homeolog)
- gosr1.S (golgi SNAP receptor complex member 1 S homeolog)
- sec22a.L (SEC22 homolog A, vesicle trafficking protein L homeolog)
- sec22a.S (SEC22 homolog A, vesicle trafficking protein S homeolog)
- sec22b.L (SEC22 homolog B, vesicle trafficking protein L homeolog)
- sec22b.S (SEC22 homolog B, vesicle trafficking protein S homeolog)
- sec22c.L (SEC22 homolog C, vesicle trafficking protein L homeolog)
- sec23a.L (Sec23 homolog A, COPII coat complex component L homeolog)
- sec23a.S (Sec23 homolog A, COPII coat complex component S homeolog)
- sec23b.L (Sec23 homolog B, COPII coat complex component L homeolog)
- sec23ip.L (SEC23 interacting protein L homeolog)
- sec23ip.S (SEC23 interacting protein S homeolog)
- sec24a.L (SEC24 homolog A, COPII coat complex component L homeolog)
- sec24a.S (SEC24 homolog A, COPII coat complex component S homeolog)
- sec24b.L (SEC24 homolog B, COPII coat complex component L homeolog)
- sec24b.S (SEC24 homolog B, COPII coat complex component S homeolog)
- sec24c.L (SEC24 homolog C, COPII coat complex component L homeolog)
- sec24c.S (SEC24 homolog C, COPII coat complex component S homeolog)
- sec24d.L (SEC24 homolog D, COPII coat complex component L homeolog)
- sec24d.S (SEC24 homolog D, COPII coat complex component S homeolog)
- sec31b.L (SEC31 homolog B, COPII coat complex component L homeolog)
- sec31b.S (SEC31 homolog B, COPII coat complex component S homeolog)
- spast.L (spastin L homeolog)
- spast.S (spastin S homeolog)
- tex261.L (testis expressed 261 L homeolog)
- tex261.S (testis expressed 261 S homeolog)
- tfg.L (trafficking from ER to golgi regulator L homeolog)
- tfg.S (trafficking from ER to golgi regulator S homeolog)
- trappc1.L (trafficking protein particle complex subunit 1 L homeolog)
- trappc1.S (trafficking protein particle complex subunit 1 S homeolog)
- trappc2.L (trafficking protein particle complex subunit 2 L homeolog)
- trappc2.S (trafficking protein particle complex subunit 2 S homeolog)
- trappc2l.L (trafficking protein particle complex subunit 2L L homeolog)
- trappc4.S (trafficking protein particle complex subunit 4 S homeolog)
- yif1b.S (Yip1 interacting factor homolog B, membrane trafficking protein S homeolog)
- yipf4.L (Yip1 domain family member 4 L homeolog)
- yipf4.S (Yip1 domain family member 4 S homeolog)
- yipf5.S (Yip1 domain family member 5 S homeolog)
- yipf6.L (Yip1 domain family member 6 L homeolog)
- yipf7.L (Yip1 domain family member 7 L homeolog)

Genes annotated directly: acts upstream of or within, ISS (5):
cul3.L, cul3.S, klhl12.L, pef1.L, ykt6.L

Further genes annotated to more specific terms (1):
scap.S

GO term: endoplasmic reticulum to Golgi vesicle-mediated transport
The directed movement of substances from the endoplasmic reticulum (ER) to the Golgi, mediated by COP II vesicles. Small COP II coated vesicles form from the ER and then fuse directly with the cis-Golgi. Larger structures are transported along microtubules to the cis-Golgi.
Identifier: GO:0006888
Synonyms: anterograde (ER to Golgi) transport; anterograde transport, endoplasmic reticulum to Golgi; anterograde transport, ER to Golgi; anterograde vesicle-mediated transport, endoplasmic reticulum to Golgi; anterograde vesicle-mediated transport, ER to Golgi; endoplasmic reticulum to Golgi transport
Parent terms: is a intracellular transport; is a Golgi vesicle transport
Child terms with annotated genes: COPII-coated vesicle budding (10)
